PMC2593440__F3
Homo sapiens, Harmonizome dataset PFOCR Pathway Figure Associations 2023

Network of differentially expressed genes in the cell cycle control pathway in sorted R1/R2 Eklf-/- E13.5 fetal liver cells (Pathway Figure Optical Character Recognition, )

Study: PMC2593440
Link: https://pfocr.wikipathways.org/figures/PMC2593440__F3.html
Set type: pathway

Genes (30):
- APP (amyloid beta precursor protein)
- ASAH1 (N-acylsphingosine amidohydrolase 1)
- BUB3 (BUB3 mitotic checkpoint protein)
- CAMKK2 (calcium/calmodulin dependent protein kinase kinase 2)
- CCNH (cyclin H)
- CDK4 (cyclin dependent kinase 4)
- CDK6 (cyclin dependent kinase 6)
- CNOT7 (CCR4-NOT transcription complex subunit 7)
- COL2A1 (collagen type II alpha 1 chain)
- DHFR (dihydrofolate reductase)
- E2F2 (E2F transcription factor 2)
- E2F7 (E2F transcription factor 7)
- ETV3 (ETS variant transcription factor 3)
- GABPB1 (GA binding protein transcription factor subunit beta 1)
- GRK6 (G protein-coupled receptor kinase 6)
- GTF2H1 (general transcription factor IIH subunit 1)
- GTF2H4 (general transcription factor IIH subunit 4)
- ID2 (inhibitor of DNA binding 2)
- IGFBP7 (insulin like growth factor binding protein 7)
- MAD2L1 (mitotic arrest deficient 2 like 1)
- NDN (necdin, MAGE family member)
- PARP1 (poly(ADP-ribose) polymerase 1)
- PARP2 (poly(ADP-ribose) polymerase 2)
- PFAS (phosphoribosylformylglycinamidine synthase)
- PPP1CC (protein phosphatase 1 catalytic subunit gamma)
- PPP1R2 (protein phosphatase 1 regulatory inhibitor subunit 2)
- RBL1 (RB transcriptional corepressor like 1)
- RBL2 (RB transcriptional corepressor like 2)
- RYBP (RING1 and YY1 binding protein)
- TOB2 (transducer of ERBB2, 2)
